# RANBP2

Organism: Homo sapiens
Source: miEAA, NPInter mature

microRNAs (59):
hsa-miR-106b-3p hsa-miR-1226-3p hsa-miR-1228-3p hsa-miR-125b-2-3p hsa-miR-125b-5p hsa-miR-136-3p hsa-miR-17-3p hsa-miR-1825 hsa-miR-186-3p hsa-miR-196a-3p hsa-miR-196b-3p hsa-miR-199a-3p hsa-miR-199b-3p hsa-miR-202-3p hsa-miR-203a-3p hsa-miR-205-3p hsa-miR-21-3p hsa-miR-2115-3p hsa-miR-3148 hsa-miR-323a-3p hsa-miR-329-3p hsa-miR-342-3p hsa-miR-362-3p hsa-miR-373-3p hsa-miR-374a-3p
hsa-miR-376c-3p hsa-miR-377-3p hsa-miR-411-3p hsa-miR-4276 hsa-miR-4277 hsa-miR-4302 hsa-miR-4311 hsa-miR-4328 hsa-miR-4458 hsa-miR-4500 hsa-miR-452-3p hsa-miR-466 hsa-miR-485-3p hsa-miR-487a-3p hsa-miR-513a-3p hsa-miR-513b-5p hsa-miR-519b-3p hsa-miR-519c-3p hsa-miR-539-5p hsa-miR-548u hsa-miR-551b-3p hsa-miR-561-3p hsa-miR-587 hsa-miR-590-3p hsa-miR-598-3p
hsa-miR-603 hsa-miR-606 hsa-miR-624-3p hsa-miR-629-3p hsa-miR-655-3p hsa-miR-656-3p hsa-miR-708-3p hsa-miR-921 hsa-miR-98-5p
